Organism: Homo sapiens
Source: Probes & Drugs

Targets (16):
- ALDH1A1 (aldehyde dehydrogenase 1 family member A1): biochemical pActivity 4.72
- ALOX15 (arachidonate 15-lipoxygenase): biochemical pActivity 4.7
- CYP1A2 (cytochrome P450 family 1 subfamily A member 2): biochemical pActivity 4.9
- CYP2C19 (cytochrome P450 family 2 subfamily C member 19): biochemical pActivity 4.9
- CYP2C9 (cytochrome P450 family 2 subfamily C member 9): biochemical pActivity 4.75
- CYP2D6 (cytochrome P450 family 2 subfamily D member 6 (gene/pseudogene)): biochemical pActivity 4.55
- CYP3A4 (cytochrome P450 family 3 subfamily A member 4): biochemical pActivity 5.15
- FBXO3 (F-box protein 3): biochemical pActivity 4.8
- GFER (growth factor, augmenter of liver regeneration): biochemical pActivity 4.76
- HSD17B10 (hydroxysteroid 17-beta dehydrogenase 10): biochemical pActivity 4.6
- KDM4E (lysine demethylase 4E): biochemical pActivity 4.4
- L3MBTL1 (L3MBTL histone methyl-lysine binding protein 1): biochemical pActivity 4.55
- MAPT (microtubule associated protein tau): biochemical pActivity 4.82
- MCL1 (MCL1 apoptosis regulator, BCL2 family member): biochemical pActivity 5.94
- NPSR1 (neuropeptide S receptor 1): biochemical pActivity 4.9
- TGR: biochemical pActivity 4.35

Compound: PD233033
